# metanephric glomerular endothelium development (GO:0072264)

Organism: Mus musculus
Source: miEAA, GO Annotations indirect mature

microRNAs (2):
- mmu-miR-150-5p
- mmu-miR-31-5p
